# XPC (XPC complex subunit, DNA damage recognition and repair factor)

Organism: Homo sapiens
Source: RegNetwork

Targets (4):
CASP2, CPD, KIN, RNF111
